SUMO4 (Homo sapiens): relations recorded in curated interaction databases

SUMO4 interacts with ALDOA (BioGRID) [PMID 26344197]; ARHGDIA (BioGRID) [PMID 26344197]; ARHGDIB (BioGRID) [PMID 26344197]; CCNF (BioGRID) [PMID 33729478]; CFTR (IntAct) [PMID 31324722]; ESR1 (IntAct/BioGRID) [PMID 31527615]; FOXO1 (BioGRID) [PMID 36964488]; MED20 (IntAct/BioGRID) [PMID 25281560]; MTAP (BioGRID) [PMID 26344197]; NFKBIA (BioGRID) [PMID 15247916, 19222990]; NTRK1 (BioGRID) [PMID 25921289]; PRKN (BioGRID) [PMID 35256949, 35987950]; STIP1 (BioGRID) [PMID 26344197].